GO term: positive regulation of DNA recombination
Species: Saccharomyces cerevisiae S288C
Database: Gene Ontology annotations
Description: Any process that activates or increases the frequency, rate or extent of DNA recombination.
Identifier: GO:0045911
Synonyms: up regulation of DNA recombination; up-regulation of DNA recombination; upregulation of DNA recombination
Parent terms: is a regulation of DNA recombination; is a positive regulation of DNA metabolic process
Regulates: positively regulates DNA recombination
Child terms with annotated genes: positive regulation of reciprocal meiotic recombination (3); positive regulation of mitotic recombination (1); positive regulation of single-strand break repair via homologous recombination (6); positive regulation of double-strand break repair via homologous recombination (2)
Aspect: biological process
Evidence codes: IMP mutant phenotype

Genes annotated directly (1):
- FOB1 (replication fork barrier binding protein FOB1): involved in, IMP PMID:25822194

Further genes annotated to more specific terms (12):
- RAD57 (putative DNA-dependent ATPase RAD57)
- RAD55 (putative DNA-dependent ATPase RAD55)
- RAD3 (TFIIH/NER complex ATP-dependent 5'-3' DNA helicase subunit RAD3)
- UFD2 (ubiquitin-ubiquitin ligase UFD2)
- CSM2 (Csm2p)
- HOP1 (Hop1p)
- SHU1 (Shu1p)
- PSY3 (Psy3p)
- SHU2 (Shu2p)
- CDC28 (cyclin-dependent serine/threonine-protein kinase CDC28)
- SWI6 (transcriptional regulator SWI6)
- BDF1 (chromatin-binding protein BDF1)
